Kinase: CDK7 (cyclin dependent kinase 7)
Organism: Homo sapiens
Source: KEA3, mentha library
Content: binding partners from mentha

Interacting proteins (146):
- SUGP2 (SURP and G-patch domain containing 2)
- ATP2B4 (ATPase plasma membrane Ca2+ transporting 4)
- CHD5 (chromodomain helicase DNA binding protein 5)
- RPL39 (ribosomal protein L39)
- MASP1 (MBL associated serine protease 1)
- CCNA2 (cyclin A2)
- LAS1L (LAS1 like ribosome biogenesis factor)
- TCEA1 (transcription elongation factor A1)
- TAF5 (TATA-box binding protein associated factor 5)
- HLA-DQA1 (major histocompatibility complex, class II, DQ alpha 1)
- GTF2H3 (general transcription factor IIH subunit 3)
- RIF1 (replication timing regulatory factor 1)
- HSPA1A (heat shock protein family A (Hsp70) member 1A)
- UBE2D1 (ubiquitin conjugating enzyme E2 D1)
- ERCC5 (ERCC excision repair 5, endonuclease)
- TAF2 (TATA-box binding protein associated factor 2)
- PPM1G (protein phosphatase, Mg2+/Mn2+ dependent 1G)
- COIL (coilin)
- MTA3 (metastasis associated 1 family member 3)
- ZFP30 (ZFP30 zinc finger protein)
- APP (amyloid beta precursor protein)
- CCNE1 (cyclin E1)
- CALCOCO2 (calcium binding and coiled-coil domain 2)
- HSD17B4 (hydroxysteroid 17-beta dehydrogenase 4)
- GTF2H5 (general transcription factor IIH subunit 5)
- DDX52 (DExD-box helicase 52)
- CDK2 (cyclin dependent kinase 2)
- CCNH (cyclin H)
- CDK6 (cyclin dependent kinase 6)
- MBP (myelin basic protein)
- DDX10 (DEAD-box helicase 10)
- PNISR (PNN interacting serine and arginine rich protein)
- ACAD11 (acyl-CoA dehydrogenase family member 11)
- GTF3C1 (general transcription factor IIIC subunit 1)
- GNL2 (G protein nucleolar 2)
- TP53 (tumor protein p53)
- SMAD1 (SMAD family member 1)
- EEF1A2 (eukaryotic translation elongation factor 1 alpha 2)
- DHX38 (DEAH-box helicase 38)
- MGA (MAX dimerization protein MGA)
- MRPS12 (mitochondrial ribosomal protein S12)
- CCND2 (cyclin D2)
- MED21 (mediator complex subunit 21)
- GTF2H2 (general transcription factor IIH subunit 2)
- TAF6 (TATA-box binding protein associated factor 6)
- EHMT1 (euchromatic histone lysine methyltransferase 1)
- NAT10 (N-acetyltransferase 10)
- PRKCI (protein kinase C iota)
- PES1 (pescadillo ribosomal biogenesis factor 1)
- SURF6 (surfeit 6)
- H1-1 (H1.1 linker histone, cluster member)
- AR (androgen receptor)
- POLR1B (RNA polymerase I subunit B)
- MNAT1 (MNAT1 component of CDK activating kinase)
- CCNL2 (cyclin L2)
- DDX56 (DEAD-box helicase 56)
- ZBED1 (zinc finger BED-type containing 1)
- FTSJ3 (FtsJ RNA 2'-O-methyltransferase 3)
- MPLKIP (M-phase specific PLK1 interacting protein)
- SEC16A (SEC16 homolog A, endoplasmic reticulum export factor)
- MCM7 (minichromosome maintenance complex component 7)
- MED31 (mediator complex subunit 31)
- ESR1 (estrogen receptor 1)
- CCNL1 (cyclin L1)
- UVSSA (UV stimulated scaffold protein A)
- NUP205 (nucleoporin 205)
- TAF4 (TATA-box binding protein associated factor 4)
- CUX1 (cut like homeobox 1)
- UBC (ubiquitin C)
- CDK1 (cyclin dependent kinase 1)
- PI4KB (phosphatidylinositol 4-kinase beta)
- ZNF281 (zinc finger protein 281)
- ELOA (elongin A)
- PCGF6 (polycomb group ring finger 6)
- SRPK2 (SRSF protein kinase 2)
- PWP1 (PWP1 homolog, endonuclein)
- CDC27 (cell division cycle 27)
- CDK7 (cyclin dependent kinase 7)
- HNRNPU (heterogeneous nuclear ribonucleoprotein U)
- A2M (alpha-2-macroglobulin)
- GTF2H1 (general transcription factor IIH subunit 1)
- CCT2 (chaperonin containing TCP1 subunit 2)
- CCNB2 (cyclin B2)
- CTR9 (CTR9 component of Paf1/RNA polymerase II complex)
- ECH1 (enoyl-CoA hydratase 1)
- HDAC2 (histone deacetylase 2)
- GTF3C2 (general transcription factor IIIC subunit 2)
- CDK5 (cyclin dependent kinase 5)
- RPA1 (replication protein A1)
- ANXA2 (annexin A2)
- CCAR2 (cell cycle and apoptosis regulator 2)
- CNBP (CCHC-type zinc finger nucleic acid binding protein)
- MTA1 (metastasis associated 1)
- LYAR (Ly1 antibody reactive)
- WAPL (WAPL cohesin release factor)
- MKI67 (marker of proliferation Ki-67)
- RUVBL2 (RuvB like AAA ATPase 2)
- POLR2A (RNA polymerase II subunit A)
- SUPT5H (SPT5 homolog, DSIF elongation factor subunit)
- CDK4 (cyclin dependent kinase 4)
- TAF1 (TATA-box binding protein associated factor 1)
- CDC16 (cell division cycle 16)
- ARRB2 (arrestin beta 2)
- TAF7 (TATA-box binding protein associated factor 7)
- SRPK1 (SRSF protein kinase 1)
- WDR70 (WD repeat domain 70)
- RPA2 (replication protein A2)
- ERCC3 (ERCC excision repair 3, TFIIH core complex helicase subunit)
- GTF2H4 (general transcription factor IIH subunit 4)
- PRIM1 (DNA primase subunit 1)
- CTDP1 (CTD phosphatase 1)
- CDC37 (cell division cycle 37, HSP90 cochaperone)
- RRP1B (ribosomal RNA processing 1B)
- TBC1D32 (TBC1 domain family member 32)
- ERCC2 (ERCC excision repair 2, TFIIH core complex helicase subunit)
- CDK19 (cyclin dependent kinase 19)
- GTF2E2 (general transcription factor IIE subunit 2)
- TPR (translocated promoter region, nuclear basket protein)
- ELL (elongation factor for RNA polymerase II)
- GTF3C5 (general transcription factor IIIC subunit 5)
- GTF2E1 (general transcription factor IIE subunit 1)
- E2F1 (E2F transcription factor 1)
- CDK20 (cyclin dependent kinase 20)
- RBM28 (RNA binding motif protein 28)
- PUS7 (pseudouridine synthase 7)
- MAZ (MYC associated zinc finger protein)
- GTF3C3 (general transcription factor IIIC subunit 3)
- MED17 (mediator complex subunit 17)
- GTPBP4 (GTP binding protein 4)
- RPA3 (replication protein A3)
- YTHDF3 (YTH N6-methyladenosine RNA binding protein F3)
- TEX10 (testis expressed 10)
- HSP90AB1 (heat shock protein 90 alpha family class B member 1)
- HSP90AA1 (heat shock protein 90 alpha family class A member 1)
- CDK9 (cyclin dependent kinase 9)
- CCNB1 (cyclin B1)
- GTF2H2C_2 (GTF2H2 family member C, copy 2)
- CDKN1B (cyclin dependent kinase inhibitor 1B)
- THRA (thyroid hormone receptor alpha)
- POLR1A (RNA polymerase I subunit A)
- POLR2B (RNA polymerase II subunit B)
- BRCA1 (BRCA1 DNA repair associated)
- ZNF512 (zinc finger protein 512)
- FKBP5 (FKBP prolyl isomerase 5)
- CDK11B (cyclin dependent kinase 11B)
- ZNF687 (zinc finger protein 687)
